Compound: progesterone
Organism: Homo sapiens
Source: DSigDB
Evidence: ChEMBL activity

Targets (9):
- TDP1 (tyrosyl-DNA phosphodiesterase 1)
- CYP2C9 (cytochrome P450 family 2 subfamily C member 9)
- PGR (progesterone receptor)
- MAPK1 (mitogen-activated protein kinase 1): Potency 14125.4 nM
- ALDH1A1 (aldehyde dehydrogenase 1 family member A1): Potency 11220.2 nM
- CYP1A2 (cytochrome P450 family 1 subfamily A member 2)
- CYP2D6 (cytochrome P450 family 2 subfamily D member 6 (gene/pseudogene))
- CYP2C19 (cytochrome P450 family 2 subfamily C member 19)
- CYP3A4 (cytochrome P450 family 3 subfamily A member 4)
